Organism: Saccharomyces cerevisiae S288C
Source: Alliance of Genome Resources disease annotations
Evidence codes: IMP mutant phenotype; ISS sequence or structural similarity

Associated genes (1):
- HRQ1 (ATP-dependent 3'-5' DNA helicase): implicated, IMP PMID:28334827; ISS based on RECQL4 (Hsa) PMID:28334827

Disease: rapadilino syndrome
A syndrome that is characterized by radial ray defect, patellae hypoplasia, cleft palate, diarrhea, dislocated joints, limb malformations, long nose and normal intelligence, has material basis in homozygous or compound heterozygous mutation in the DNA helicase gene RECQL4 on chromosome 8q24.
Identifier: DOID:0050774
Synonyms: radial and patellar aplasia; radial and patellar hypoplasia
Parent terms: is a autosomal recessive disease; is a atrial heart septal defect; is a Rothmund-Thomson syndrome; is a Congenital Limb Deformities; is a Dwarfism
